Organism: Homo sapiens
Source: DGIdb

Targets (4):
- GRIA4 (glutamate ionotropic receptor AMPA type subunit 4): TdgClinicalTrial
- GRIA2 (glutamate ionotropic receptor AMPA type subunit 2): inhibitor; ChEMBL, TdgClinicalTrial
- GRIA1 (glutamate ionotropic receptor AMPA type subunit 1): inhibitor; ChEMBL, TdgClinicalTrial
- GRIA3 (glutamate ionotropic receptor AMPA type subunit 3): TdgClinicalTrial

Compound: TALAMPANEL
